SIL1 (Saccharomyces cerevisiae): relations recorded in curated interaction databases

SIL1 interacts with CCR4 (BioGRID) [PMID 29158339]; CCT4 (IntAct) [PMID 19536198]; LSM8 (BioGRID) [PMID 10900456]; SSA1 (BioGRID) [PMID 12052876].